Gene list: Diazoxide
Species: Homo sapiens
Database: Harmonizome dataset CTD Gene-Chemical Interactions
Description: A benzothiadiazine that is the S,S-dioxide of 2H-1,2,4-benzothiadiazine which is substituted at position 3 by a methyl group and at position 7 by chlorine. A peripheral vasodilator, it increases the concentration of glucose in the plasma and inhibits the secretion of insulin by the beta- cells of the pancreas. It is used orally in the management of intractable hypoglycaemia and intravenously in the management of hypertensive emergencies. (Chemical Entities of Biological Interest Ontology, CHEBI_4495)
Link: http://ctdbase.org/detail.go?type=chem&acc=D003981
Set type: chemical
Association: gene-chemical associations by manual literature curation
Measurement: association by literature curation

Genes (16):
- AIFM1 (apoptosis inducing factor mitochondria associated 1)
- IL6 (interleukin 6)
- IL10 (interleukin 10)
- CASP3 (caspase 3)
- BAX (BCL2 associated X, apoptosis regulator)
- BCL2 (BCL2 apoptosis regulator)
- CYCS (cytochrome c, somatic)
- NFKB1 (nuclear factor kappa B subunit 1)
- BCL2L1 (BCL2 like 1)
- AKT1 (AKT serine/threonine kinase 1)
- LEP (leptin)
- NOS2 (nitric oxide synthase 2)
- CTNNB1 (catenin beta 1)
- TNF (tumor necrosis factor)
- NAMPT (nicotinamide phosphoribosyltransferase)
- GCG (glucagon)
